# Microprocessor complex

Organism: Homo sapiens
Source: Enrichr library Jensen COMPARTMENTS
Set type: proteins located in a subcellular compartment
Resource: http://compartments.jensenlab.org/

Genes (60):
LRRK2, DIS3L2, HSA-MIR-29B-3P, PHAX, ILF2, TARBP2, NEUROG2, XRN2, HSA-LET-7A-5P, HSA-MIR-22-3P, HSA-MIR-34A-5P, FOXN1, DHX9, MIR155HG, HSA-MIR-142-3P, HSA-MIR-185-5P, EWSR1, AIRE, CTNND1, ILF3, HSA-MIR-125A-5P, SIX1, DROSHA, DGCR8, HSA-MIR-412-3P,
DCAF12, HSA-MIR-15A-5P, EGR2, PDCD4, SMAD3, HSA-MIR-34C-5P, DICER1, HSA-MIR-19A-3P, HSA-MIR-30A-5P, HSA-MIR-146A-5P, HSA-MIR-23B-3P, LMTK3, AGO2, HSA-LET-7G-5P, DDX5, TERC, AGO1, TARBP1, HSA-MIR-182-5P, MAGEC2, UVRAG, HSA-MIR-517A-3P, HNRNPA2B1, JUND, HSA-MIR-30B-5P,
HSA-MIR-155-5P, XPO5, GLI3, VMP1, HSA-MIR-122-5P, DDX17, METTL3, EXOSC10, PLEKHA7, HSA-MIR-145-5P
